Velopharyngeal Insufficiency
Homo sapiens, Enrichr library GeDiPNet 2023

Set type: genes associated with a disease
Resource: http://gedipnet.bicnirrh.res.in/

Genes (24):
RLIM, DGCR2, ARHGAP29, SF3B4, BMP4, TP63, CDH1, DLX4, MSX1, UBB, IRF6, NEK1, DLG1, RAI1, GRHL3, COL2A1, LAMA1, TBX1, DGCR6, NECTIN1, ESS2, SELENON, TUBB6, DGCR8
